# (+)-abscisic acid D-glucopyranosyl ester transmembrane transport

Organism: Arabidopsis thaliana
Source: Gene Ontology annotations
Aspect: biological process
Evidence codes: IBA biological aspect of ancestor; IDA direct assay; IEA electronic annotation

The process in which (+)-abscisic acid D-glucopyranosyl este is transported across a membrane.

Genes annotated directly (4):
- ABCC1 (multidrug resistance-associated protein 1): acts upstream of or within, IDA PMID:24028845 | involved in, IBA
- ABCC11 (multidrug resistance-associated protein 12): involved in, IEA
- ABCC12 (multidrug resistance-associated protein 13): involved in, IEA
- ABCC2 (multidrug resistance-associated protein 2): acts upstream of or within, IDA PMID:24028845 | involved in, IBA

Identifier: GO:1902418
Synonyms: ABA-GE transmembrane transport; abscisic acid glucosyl ester transmembrane transport
Parent terms: is a glucoside transport; is a transmembrane transport
